Conus generalis: curated Gene Ontology annotations
Source: UniProt-GOA
Evidence codes: EXP inferred from experiment

extracellular region (cellular component, GO:0005576)
- A0A0A0VBX4 (Alpha-conotoxin GeXXA): located in, EXP PMID:26395518
- A0A2I4QAG8 (O-conotoxin GeXXXIA): located in, EXP PMID:28598389
